# PMC3964220-oncotarget-05-451-s002.xls-Supp Table 1-GATA2 As A Potential Metastasis-Driving Gene In Prostate Cancer - Chiang Et Al GATA2

Organism: Homo sapiens
Source: Enrichr library Rummagene transcription factors
Set type: gene sets mined from supplementary tables of open-access papers
Resource: https://rummagene.com/

Genes (17):
- AHR (aryl hydrocarbon receptor)
- ARNT (aryl hydrocarbon receptor nuclear translocator)
- BCL3 (BCL3 transcription coactivator)
- E2F1 (E2F transcription factor 1)
- EPAS1 (endothelial PAS domain protein 1)
- EZH2 (enhancer of zeste 2 polycomb repressive complex 2 subunit)
- GATA2 (GATA binding protein 2)
- HIF1A (hypoxia inducible factor 1 subunit alpha)
- IKZF1 (IKAROS family zinc finger 1)
- MTPN (myotrophin)
- MYCN (MYCN proto-oncogene, bHLH transcription factor)
- NFKB2 (nuclear factor kappa B subunit 2)
- PPARA (peroxisome proliferator activated receptor alpha)
- PPARGC1B (PPARG coactivator 1 beta)
- STAT4 (signal transducer and activator of transcription 4)
- TRIM24 (tripartite motif containing 24)
- WT1 (WT1 transcription factor)

Study: PMC3964220
